GO term: negative regulation of compound eye retinal cell apoptotic process
Species: Drosophila melanogaster
Database: Gene Ontology annotations
Description: Any process that stops, prevents or reduces the frequency, rate or extent of compound eye retinal cell apoptotic process.
Identifier: GO:1901693
Synonyms: down regulation of compound eye retinal cell apoptotic process; down-regulation of compound eye retinal cell apoptotic process; downregulation of compound eye retinal cell apoptotic process
Parent terms: is a negative regulation of apoptotic process; is a regulation of compound eye retinal cell apoptotic process
Regulates: negatively regulates compound eye retinal cell apoptotic process
Aspect: biological process
Evidence codes: IMP mutant phenotype

Genes annotated directly (1):
- Mcm10 (Minichromosome maintenance 10): involved in, IMP PMID:24686397
